Gene list: Kidney-L3-M2 Macrophage
Species: Homo sapiens
Database: Enrichr library Azimuth 2023
Set type: marker genes of a cell type
Resource: https://azimuth.hubmapconsortium.org/

Genes (9):
- SLCO2B1 (solute carrier organic anion transporter family member 2B1)
- SLC1A3 (solute carrier family 1 member 3)
- COLEC12 (collectin subfamily member 12)
- MRC1 (mannose receptor C-type 1)
- TLR2 (toll like receptor 2)
- F13A1 (coagulation factor XIII A chain)
- CD163 (CD163 molecule)
- CD163L1 (CD163 molecule like 1)
- STAB1 (stabilin 1)
